Organism: Homo sapiens
Source: DSigDB
Evidence: PubChem bioassay activity

Targets (2):
- KAT2A (lysine acetyltransferase 2A): Potency 22.3872 uM
- VDR (vitamin D receptor): Potency 10.0 uM

Compound: PD 146176
